Organism: Homo sapiens
Source: Enrichr library Rummagene transcription factors
Set type: gene sets mined from supplementary tables of open-access papers
Resource: https://rummagene.com/

Genes (18):
- ABL1 (ABL proto-oncogene 1, non-receptor tyrosine kinase)
- C1QTNF9 (C1q and TNF related 9)
- C1QTNF9B (C1q and TNF related 9B)
- CUBN (cubilin)
- FREM2 (FRAS1 related extracellular matrix 2)
- GOLGA1 (golgin A1)
- GTF3C4 (general transcription factor IIIC subunit 4)
- LAMC3 (laminin subunit gamma 3)
- PARP4 (poly(ADP-ribose) polymerase family member 4)
- PCSK2 (proprotein convertase subtilisin/kexin type 2)
- PMPCA (peptidase, mitochondrial processing subunit alpha)
- RC3H2 (ring finger and CCCH-type domains 2)
- SEC16A (SEC16 homolog A, endoplasmic reticulum export factor)
- SKIDA1 (SKI/DACH domain containing 1)
- SLC24A3 (solute carrier family 24 member 3)
- SLC27A4 (solute carrier family 27 member 4)
- UPF3A (UPF3A regulator of nonsense mediated mRNA decay)
- ZBTB43 (zinc finger and BTB domain containing 43)

Set: PMC4443289-molce-38-5-466-supplementary.pdf-8-LHX6 LHX6
Study: PMC4443289
